GMCL2 (Homo sapiens): relations recorded in MSigDB transcription factor motif sets

GMCL2 has its expression controlled by CDC5L; HNF1A; LEF1; MEIS1; SP1; STAT5A.